Kinase: PRKCE (protein kinase C epsilon)
Species: Homo sapiens
Database: KEA3, Cheng.KSIN library
Content: kinase-substrate interactions compiled by Cheng and colleagues

Substrates (26):
- ADAM17 (ADAM metallopeptidase domain 17)
- ADAP1 (ArfGAP with dual PH domains 1)
- ATF2 (activating transcription factor 2)
- BAD (BCL2 associated agonist of cell death)
- CHAT (choline O-acetyltransferase)
- CREB1 (cAMP responsive element binding protein 1)
- GJA1 (gap junction protein alpha 1)
- GNAI2 (G protein subunit alpha i2)
- IQGAP1 (IQ motif containing GTPase activating protein 1)
- ITGB1 (integrin subunit beta 1)
- KIR3DL1 (killer cell immunoglobulin like receptor, three Ig domains and long cytoplasmic tail 1)
- KRT18 (keratin 18)
- MAPT (microtubule associated protein tau)
- MET (MET proto-oncogene, receptor tyrosine kinase)
- NREP (neuronal regeneration related protein)
- OCLN (occludin)
- PPP1R14A (protein phosphatase 1 regulatory inhibitor subunit 14A)
- PRKD1 (protein kinase D1)
- PRKD2 (protein kinase D2)
- RAB11A (RAB11A, member RAS oncogene family)
- RPS6KB2 (ribosomal protein S6 kinase B2)
- SLC6A2 (solute carrier family 6 member 2)
- STAT3 (signal transducer and activator of transcription 3)
- TICAM2 (TIR domain containing adaptor molecule 2)
- TNNI3 (troponin I3, cardiac type)
- UGT1A7 (UDP glucuronosyltransferase family 1 member A7)
